Organism: Homo sapiens
Source: Enrichr library GeneSigDB
Set type: gene signatures transcribed from tables of published papers
Resource: https://pubmed.ncbi.nlm.nih.gov/22110038/

Genes (9):
BACH1, CDCA5, ELL2, MPO, MTFR1L, PLAC8, PLD4, RRM2B, SAR1B

Gene set: 15695585-Table4
Study: PMID:15695585
